# CSNK1E (casein kinase 1 epsilon)

Organism: Homo sapiens
Source: KEA3, prePPI library
Content: binding partners predicted by PrePPI

Interacting proteins (1099):
AADAC, AAK1, AARSD1, ABHD5, ABI1, ABI3, ABL1, ABL2, ACACA, ACACB, ACAP1, ACAP2, ACVR1, ACVR1B, ACVR1C, ACVR2A, ACVR2B, ACVRL1, ADAM10, ADAM22, ADAM9, ADNP, ADRA1B, AEN, AGAP1,
AGAP11, AGAP3, AGAP4, AGAP5, AGAP6, AGAP7P, AGFG2, AGO2, AHCYL1, AHCYL2, AJUBA, AKAP9, AKT1, AKT2, AKT3, AKTIP, ALYREF, AMFR, AMHR2, AMPD2, ANAPC10, ANAPC2, ANAPC4, ANAPC5, ANAPC7,
ANKRD13B, ANKRD13C, ANKRD34A, ANKRD37, ANKRD6, AP1B1, AP2A2, AP2B1, APBB1, APC, APC2, APOA4, APOA5, APP, ARAF, ARFGAP1, ARFGAP2, ARFGAP3, ARHGAP27, ARHGAP6, ARHGEF1, ARIH1, ARIH2, ARNT, ARRB2,
ASAP1, ASAP2, ASF1A, ATAD1, ATG16L1, ATG4B, ATG7, ATM, ATP1B1, ATP5F1B, ATRX, AURKA, AURKAIP1, AURKB, AURKC, AXIN1, AXIN2, AXL, BAIAP2, BAP1, BARD1, BAZ1B, BBS10, BCCIP, BCL3,
BCR, BECN1, BHLHE41, BID, BIN3, BIRC2, BLK, BMAL1, BMI1, BMP1, BMPR1A, BMPR1B, BMPR2, BMX, BRAF, BRCA1, BRD4, BRSK1, BRSK2, BTK, BTRC, BUB1, BUB1B, BYSL, C2CD3,
CABLES1, CABLES2, CACNG2, CACNG4, CAD, CADM4, CALML3, CAMK1, CAMK1D, CAMK1G, CAMK2A, CAMK2B, CAMK2D, CAMK2G, CAMK4, CAMKK1, CAMKK2, CAMKV, CAMTA2, CAPN1, CASK, CBLB, CBLC, CCDC61, CCNA1,
CCNA2, CCNB1, CCND1, CCND2, CCND3, CCNF, CCNG1, CCNI, CCNJ, CCNO, CCNT1, CCNY, CCNYL1, CD2AP, CDC14B, CDC16, CDC20, CDC27, CDC34, CDC42BPA, CDC42BPB, CDC42BPG, CDK1, CDK10, CDK11A,
CDK11B, CDK12, CDK13, CDK14, CDK15, CDK16, CDK17, CDK18, CDK2, CDK20, CDK3, CDK4, CDK5, CDK5R1, CDK5R2, CDK6, CDK7, CDK8, CDK9, CDKL1, CDKL2, CDKL3, CDKL4, CDKL5, CDKN1A,
CDKN2D, CELSR1, CEP128, CEP131, CEP162, CEP20, CEP290, CEP72, CETN1, CFB, CHAF1B, CHEK1, CHEK2, CHUK, CILK1, CIT, CLK1, CLK2, CLK3, CLK4, CLN6, CLOCK, CLTC, COBL, COQ8B,
CORO1C, CPT1A, CREBBP, CRKL, CRY1, CRY2, CSK, CSNK1A1, CSNK1A1L, CSNK1D, CSNK1E, CSNK1G1, CSNK1G2, CSNK1G3, CSNK2A1, CSNK2A2, CSNK2A3, CSNK2B, CTNNB1, CTNND1, CTRB2, CTRL, CUL1, CUL2, CUL3,
CUL4A, CUL5, CYLD, DACT2, DAPK1, DAPK2, DAPK3, DBNDD2, DBNL, DCLK1, DCLK2, DDB1, DDR1, DDR2, DDX10, DDX27, DDX52, DELEC1, DENND5A, DERL3, DGKZ, DHX16, DMPK, DNAJB2, DNAJC1,
DOCK7, DRICH1, DTD1, DTL, DVL1, DVL2, DVL3, DYNC1H1, DYNLL2, DYRK1A, DYRK1B, DYRK2, DYRK3, DYRK4, EDC3, EDEM3, EGFR, EGLN2, EIF2AK1, EIF2AK3, EIF2AK4, EIF3B, EIF5A, EIF5A2, EIF5AL1,
ELAVL1, ELOA, ELOB, ELP1, ELP2, EMSY, ENTR1, EP300, EPHA1, EPHA10, EPHA2, EPHA3, EPHA4, EPHA5, EPHA7, EPHA8, EPHB1, EPHB2, EPHB3, EPHB4, EPHB6, EPS8L1, ERBB2, ERBB3, ERBB4,
ERCC2, ERCC3, ERN1, ERN2, EVI5, EZR, F2, FABP1, FAF1, FAM110A, FAM110B, FAM110C, FAM199X, FARP2, FBP1, FBXO31, FBXW11, FBXW4, FBXW5, FBXW7, FER, FES, FGD2, FGFR1, FGFR2,
FGFR3, FGFR4, FGR, FKBP10, FKBP1A, FLNA, FLNB, FLT1, FLT4, FOXN3, FOXO3, FOXRED2, FRK, FSBP, FSD2, FURIN, FUS, FYN, FZR1, GAK, GAPDHS, GAPVD1, GCLC, GIPC1, GIT1,
GIT2, GJA1, GMIP, GNA13, GNAI2, GNAO1, GNAS, GNB1, GNB2, GNB4, GNB5, GOLGA4, GORASP2, GPC3, GRB2, GRIN2A, GRK1, GRK2, GRK3, GRK4, GRK5, GRK6, GRK7, GRPEL2, GSK3A,
GSK3B, GTF3C1, GTSE1, GUCY2C, GUCY2D, GUCY2F, HCK, HCLS1, HDAC1, HDAC2, HDAC6, HERC2, HES1, HGS, HIF1A, HINFP, HIPK1, HIPK2, HIPK3, HIPK4, HIRA, HMGB1, HMMR, HNRNPL, HNRNPR,
HRAS, HSP90AA1, HSP90AB1, HSP90B1, HSPA1L, HSPA4, HSPA4L, HSPA5, HSPA8, HSPBP1, HSPD1, IDE, IFNG, IFT52, IFT88, IGF1, IGF1R, IKBKB, ILK, ING4, INPPL1, INS, INSR, INSRR, IRAK1,
IRAK3, IRAK4, IRS1, IRS2, ITCH, ITK, ITPR3, JAK1, JAK2, JAK3, JARID2, JUN, KALRN, KAT7, KCTD10, KCTD13, KDR, KIAA0753, KIF2A, KIT, KLHDC3, KLHL20, KPNA1, KPNA6, KSR1,
KSR2, KTI12, LATS1, LATS2, LCK, LDLRAD4, LIMK1, LIMK2, LLGL2, LMTK1, LMTK2, LRRK1, LRRK2, LSM14B, LTBP4, LTBR, LTK, LYN, MAK, MAP2K1, MAP2K2, MAP2K3, MAP2K4, MAP2K5, MAP2K6,
MAP2K7, MAP3K1, MAP3K10, MAP3K11, MAP3K12, MAP3K13, MAP3K14, MAP3K19, MAP3K2, MAP3K20, MAP3K21, MAP3K3, MAP3K4, MAP3K5, MAP3K6, MAP3K7, MAP3K8, MAP3K9, MAP4K1, MAP4K2, MAP4K3, MAP4K4, MAP4K5, MAPK1, MAPK10,
MAPK11, MAPK12, MAPK14, MAPK15, MAPK3, MAPK4, MAPK6, MAPK7, MAPK8, MAPK9, MAPKAPK2, MAPKAPK3, MAPKAPK5, MAPRE1, MARK1, MARK2, MARK3, MARK4, MAST1, MAST2, MAST3, MAST4, MASTL, MATK, MCC,
MCM7, MDM2, MDM4, MELK, MERTK, MET, MICU2, MIER1, MINK1, MKNK1, MKNK2, MLXIPL, MOK, MOS, MRE11, MRPL4, MSN, MTA1, MTA2, MTOR, MUS81, MUSK, MYC, MYCN, MYH9,
MYLIP, MYLK, MYLK2, MYLK3, MYO3B, N4BP1, NAB2, NCK1, NCK2, NCOA3, NEDD4, NEDD4L, NEK1, NEK10, NEK11, NEK2, NEK3, NEK4, NEK5, NEK6, NEK7, NEK8, NEK9, NFKB1, NFKBIA,
NIM1K, NKTR, NLK, NLRP1, NOB1, NONO, NOTCH1, NPAS4, NPLOC4, NPR1, NR1D2, NR1H2, NRAP, NRBP1, NRBP2, NRDC, NSUN2, NTRK1, NTRK2, NTRK3, NUAK1, NUAK2, OCLN, OFD1, OGA,
OS9, OXSR1, PABPC1, PABPC1L, PABPC4, PACSIN1, PACSIN3, PAK1, PAK2, PAK3, PAK4, PAK5, PAK6, PAN2, PARP1, PARP2, PARP3, PARP4, PBK, PCBP1, PCBP2, PCBP3, PCBP4, PCM1, PCMT1,
PDGFRA, PDGFRB, PDPK1, PDPK2P, PEAK1, PER1, PER2, PER3, PHACTR3, PHIP, PHKG1, PHKG2, PIAS4, PIK3R4, PIM1, PIM2, PIM3, PIN1, PKM, PKMYT1, PKN1, PKN2, PKN3, PLAT, PLK1,
PLK2, PLK3, PLK4, PLK5, PNCK, PNO1, PNPLA2, POLDIP3, POLL, POLR2A, POLR2I, POMK, PPARA, PPFIA4, PPM1B, PPP1CA, PPP1CB, PPP1CC, PPP1R13L, PPP1R14A, PPP1R16A, PPP2CB, PPP2R1A, PPP2R1B, PPP2R2B,
PPP2R2C, PPP2R2D, PPP2R5B, PPP2R5C, PPP2R5D, PPP2R5E, PPP5C, PPP6C, PPP6R3, PRAG1, PRDX2, PRDX4, PRKAA1, PRKAA2, PRKAB1, PRKACA, PRKACB, PRKACG, PRKAR1B, PRKAR2A, PRKCA, PRKCB, PRKCD, PRKCE, PRKCG,
PRKCH, PRKCI, PRKCQ, PRKCZ, PRKD1, PRKD2, PRKD3, PRKG1, PRKG2, PRKX, PRKY, PRMT5, PRP4K, PRPF19, PRSS53, PRSS56, PSKH1, PSKH2, PSMA3, PSMC1, PSMC2, PSMC3, PSMC4, PSMD1, PSMD10,
PSMD11, PSMD12, PSMD13, PSMD14, PSMD2, PSMD3, PSMD4, PSMD7, PSMD8, PSMD9, PSME2, PSME3, PTBP3, PTK2, PTK2B, PTK6, PTPN11, PTPN3, PWP2, PXK, RAB23, RABGAP1, RAC3, RACK1, RAD21,
RAD23A, RAD23B, RAD50, RAD51, RAD54B, RAD54L, RAF1, RALGAPA1, RASAL2, RASD2, RASSF1, RBBP4, RBCK1, RBM38, RBM39, RBPMS, RBX1, RCHY1, RELA, REPS1, REST, RET, REV1, RFC2, RGS9,
RIOK1, RIOK2, RIOK3, RIPK1, RIPK2, RIPK3, RLIM, RNF103, RNF11, RNF180, RNF4, RNF5, RNPS1, ROCK1, ROCK2, ROR1, ROR2, RORA, RORC, ROS1, RP2, RPS11, RPS24, RPS27L, RPS3,
RPS4X, RPS4Y1, RPS4Y2, RPS6KA1, RPS6KA2, RPS6KA3, RPS6KA4, RPS6KA6, RPS6KB1, RPS6KB2, RPS6KC1, RPS6KL1, RTEL1, RUNX1T1, RYK, SACK1B, SACK1D, SACK1H, SAR1A, SAR1B, SARS1, SAV1, SBF1, SBK1, SBK2,
SCYL1, SCYL2, SCYL3, SEC13, SEC16A, SET, SFN, SFPQ, SGK1, SGK2, SGK3, SGO2, SGSM1, SGSM3, SH3D19, SH3RF1, SHC1, SHH, SIAH1, SIK1, SIK2, SIK3, SIN3A, SIRT1, SLK,
SMAD3, SMAD4, SMAD7, SMAP1, SMAP2, SMARCD1, SMC1A, SMC1B, SMC3, SMPD3, SMURF1, SNRK, SNX22, SNX24, SOCS3, SPEG, SPICE1, SPTAN1, SQSTM1, SRC, SRPK1, SRPK2, SRPK3, SSRP1, STAT1,
STAT3, STK11, STK16, STK17B, STK24, STK25, STK26, STK3, STK31, STK32B, STK32C, STK33, STK35, STK36, STK38, STK38L, STK39, STK4, STK40, STOX2, STRADA, STRADB, STUB1, STYK1, SUMO1,
SUMO2, SUPT6H, SYK, SYNCRIP, SYVN1, TAF1, TAF9, TAFAZZIN, TAOK1, TAOK2, TAOK3, TARS1, TBC1D1, TBC1D10A, TBC1D13, TBC1D14, TBC1D16, TBC1D17, TBC1D22A, TBC1D22B, TBC1D24, TBC1D25, TBC1D8, TBC1D9, TBCK,
TBL1X, TBL1XR1, TBL3, TEC, TEK, TENT4A, TERF2, TESK2, TEX14, TEX264, TFAP4, TGFBR1, TGFBR2, TIAM1, TIE1, TIMP1, TLK1, TLK2, TNF, TNFAIP1, TNIK, TNK1, TNK2, TNS2, TOMM40L,
TP53, TP53BP2, TP53RK, TRA2A, TRAF2, TRAF4, TRAF6, TRAF7, TRIB1, TRIB2, TRIB3, TRIM13, TRIM28, TRIM3, TRIM32, TRIM46, TSC2, TSR1, TSSK1B, TSSK2, TSSK3, TSSK4, TSSK6, TTBK1, TTBK2,
TTK, TUBB2A, TUBB3, TUFM, TXK, TYK2, UBA1, UBC, UBE2B, UBE2C, UBE2D1, UBE2D2, UBE2D3, UBE2E1, UBE2G1, UBE2G2, UBE2H, UBE2I, UBE2L3, UBE2N, UBE2Q2, UBE2S, UBE2V1, UBR1, UBR2,
UBXN1, UHMK1, UHRF2, ULK1, ULK2, ULK3, ULK4, UNC45A, UPF1, USP10, USP11, USP12, USP13, USP15, USP16, USP19, USP2, USP20, USP21, USP22, USP36, USP39, USP4, USP42, USP44,
USP46, USP47, USP5, USP51, USP6NL, USP7, USP9X, USP9Y, VAV1, VAV2, VAV3, VCP, VEGFB, VPS13B, VRK1, VRK2, VRK3, WDCP, WDR20, WDR33, WDR43, WDR45, WDR45B, WDR46, WDR5,
WDR5B, WDR7, WDR90, WEE1, WNK1, WNK2, WNK3, WRNIP1, WWP2, XAB2, XPO1, XRCC1, YES1, YWHAB, YWHAE, YWHAG, YWHAH, YWHAQ, YWHAZ, ZAP70, ZFP36, ZMYND8, ZNF227, ZSWIM8
